random inactivation of X chromosome
Bos taurus, Gene Ontology annotations

Compensating for the two-fold variation in X-chromosome:autosome ratios between sexes by a global inactivation of all, or most of, the genes on either the paternal or maternal X-chromosome in the XX sex.

Identifier: GO:0060816
Parent terms: is a dosage compensation by inactivation of X chromosome
Aspect: biological process
Evidence codes: IBA biological aspect of ancestor; IEA electronic annotation; ISS sequence or structural similarity

Genes annotated directly (7):
- PCGF5 (polycomb group ring finger 5): involved in, ISS
- SPEN (spen family transcriptional repressor): involved in, IEA
- LOC521092 (E3 ubiquitin-protein ligase RLIM): involved in, IBA
- LBR (lamin B receptor): involved in, IEA
- HDAC3 (histone deacetylase 3): involved in, IEA
- LOC532022 (E3 ubiquitin-protein ligase RLIM-like): involved in, IBA
- PCGF3 (polycomb group ring finger 3): involved in, ISS; IEA
